RAB6B (Homo sapiens): relations recorded in MSigDB transcription factor motif sets

RAB6B has its expression controlled by ESRRA; GFI1; HSF1; HSF2; MAZ; PAX4; RXRB; VDR; ZIC2.